# anterior midgut primordium (part 2 of 4)

Organism: Drosophila melanogaster
Source: Alliance of Genome Resources curated wild-type expression

The primordium that will develop into the anterior midgut of both larva and adult. This forms during stage 8 when anterior endoderm cells, which have invaginated at the anterior end of the ventral furrow, divide and undergo an epithelial-to-mesenchymal transition. During stage 9, its cells divide a second time. During stage 10, the primordium attaches to the internal end of the stomodeum and spreads posteriorly with the stomodeal invagination, splitting into two lobes extending on either side of the yolk sac. A separate group of cells fuse with this primordium during stage 11. These cells delaminate from the stomodeum, becoming mesenchymal and mingling with the existing cells of the primordium. Fate mapping suggests that these cells will form the anterior-most part of the midgut, including the gastric caeca (Technau and Campos-Ortega, 1985). Adult midgut progenitors separate from the primordium during late stage 11 and stage 12. The remaining cells reorganize to become epithelial plates which then begin to fuse with the posterior midgut primordium during stage 12, forming the fused midgut primordium.

Genes expressed here, continued:
- Csl4: (embryonic stage 12, RNA in situ); (embryonic stage 11, RNA in situ)
- CG6051: (embryonic stage 12, RNA in situ); (embryonic stage 11, RNA in situ)
- CG4022: (embryonic stage 12, RNA in situ); (embryonic stage 11, RNA in situ)
- Mat89Ba: (embryonic stage 11, RNA in situ); (embryonic stage 12, RNA in situ)
- CG9119 (uncharacterized protein): (embryonic stage 12, RNA in situ); (embryonic stage 11, RNA in situ)
- Iswi: (embryonic stage 12, RNA in situ); (embryonic stage 11, RNA in situ)
- CG1529: (embryonic stage 12, RNA in situ); (embryonic stage 11, RNA in situ)
- Atac2: (embryonic stage 11, RNA in situ); (embryonic stage 12, RNA in situ)
- slmo: (embryonic stage 11, RNA in situ); (embryonic stage 12, RNA in situ)
- Stim: (embryonic stage 9, RNA in situ) PMID:18950512; (early extended germ band stage, RNA in situ) PMID:18950512; 3 more
- CG6659: (embryonic stage 11, RNA in situ); (embryonic stage 12, RNA in situ)
- CG1622: (embryonic stage 12, RNA in situ); (embryonic stage 11, RNA in situ)
- gem: (embryonic stage 12, RNA in situ); (embryonic stage 11, RNA in situ)
- Tim10: (embryonic stage 15, RNA in situ); (embryonic stage 15, RNA in situ) PMID:15834142; 12 more
- TfIIFalpha (Transcription factor IIFalpha): (embryonic stage 12, RNA in situ); (embryonic stage 11, RNA in situ)
- mRpS5 (mitochondrial ribosomal protein S5): (embryonic stage 12, RNA in situ); (embryonic stage 11, RNA in situ)
- dUTPase: (embryonic stage 12, RNA in situ); (embryonic stage 11, RNA in situ)
- LeuRS-m: (embryonic stage 11, RNA in situ); (embryonic stage 12, RNA in situ)
- ergic53: (embryonic stage 12, RNA in situ); (embryonic stage 11, RNA in situ)
- Marf (Mitochondrial assembly regulatory factor): (embryonic stage 11, RNA in situ) PMID:12128227
- eEF1delta: (embryonic stage 11, RNA in situ); (embryonic stage 12, RNA in situ)
- lin-28: (embryonic stage 11, RNA in situ); (embryonic stage 12, RNA in situ)
- Hacl: (embryonic stage 11, RNA in situ); (embryonic stage 12, RNA in situ)
- Polr1B: (embryonic stage 11, RNA in situ); (embryonic stage 12, RNA in situ)
- CG11980: (embryonic stage 12, RNA in situ); (embryonic stage 11, RNA in situ)
- Fmo-2: (embryonic stage 12, RNA in situ); (embryonic stage 11, RNA in situ)
- CG11583: (embryonic stage 11, RNA in situ); (embryonic stage 12, RNA in situ)
- ND-42: (embryonic stage 11, RNA in situ); (embryonic stage 12, RNA in situ)
- MSBP: (embryonic stage 12, RNA in situ); (embryonic stage 11, RNA in situ)
- hfw: (embryonic stage 12, RNA in situ); (embryonic stage 11, RNA in situ)
- brk: (embryonic stage 12, RNA in situ); (embryonic stage 11, RNA in situ)
- CG13321 (uncharacterized protein): (embryonic stage 11, RNA in situ); (embryonic stage 12, RNA in situ)
- srl: (embryonic stage 11, RNA in situ); (embryonic stage 12, RNA in situ)
- Hnf4: (embryonic stage 12, RNA in situ); (embryonic stage 11, RNA in situ) PMID:8440243; 1 more
- CG13300: (embryonic stage 12, RNA in situ); (embryonic stage 11, RNA in situ)
- Cul3: (embryonic stage 12, RNA in situ); (embryonic stage 11, RNA in situ)
- CG6769: (embryonic stage 12, RNA in situ); (embryonic stage 11, RNA in situ)
- TfIIB: (embryonic stage 12, RNA in situ); (embryonic stage 11, RNA in situ)
- Su(var)3-7 (Suppressor of variegation 3-7): (embryonic stage 11, RNA in situ); (embryonic stage 12, RNA in situ)
- bonsai: (embryonic stage 11, RNA in situ); (embryonic stage 12, RNA in situ); 1 more
- Nhe2: (embryonic stage 11, RNA in situ); (embryonic stage 12, RNA in situ)
- CG11134: (embryonic stage 12, RNA in situ); (embryonic stage 11, RNA in situ)
- chif: (embryonic stage 12, RNA in situ); (embryonic stage 11, RNA in situ)
- hoka (hoka): (embryonic stage 12, RNA in situ); (embryonic stage 11, RNA in situ)
- RnrL: (embryonic stage 11, RNA in situ); (embryonic stage 12, RNA in situ)
- AIMP2: (embryonic stage 11, RNA in situ); (embryonic stage 12, RNA in situ)
- Prp40: (embryonic stage 11, RNA in situ); (embryonic stage 12, RNA in situ)
- GAA1: (embryonic stage 12, RNA in situ); (embryonic stage 11, RNA in situ)
- Pi3K21B: (embryonic stage 11, RNA in situ); (embryonic stage 12, RNA in situ)
- CG8319: (embryonic stage 12, RNA in situ); (embryonic stage 11, RNA in situ)
- dap (dacapo): (embryonic stage, RNA in situ) PMID:8980229; (embryonic stage 11, RNA in situ); 1 more
- CG7920: (embryonic stage 12, RNA in situ); (embryonic stage 11, RNA in situ)
- Gcn5: (embryonic stage 12, RNA in situ); (embryonic stage 11, RNA in situ)
- larp: (embryonic stage 9, immunohistochemistry) PMID:10878606; (embryonic stage 11, RNA in situ); 4 more
- Etl1: (embryonic stage 12, RNA in situ); (embryonic stage 11, RNA in situ)
- tapas: (embryonic stage 11, RNA in situ); (embryonic stage 12, RNA in situ)
- eIF3j: (embryonic stage 12, RNA in situ); (embryonic stage 11, RNA in situ)
- Etfb: (embryonic stage 11, RNA in situ); (embryonic stage 12, RNA in situ)
- Rtel1: (embryonic stage 11, RNA in situ); (embryonic stage 12, RNA in situ)
- Tmep: (embryonic stage 12, RNA in situ); (embryonic stage 11, RNA in situ)
- Rho1: (embryonic stage 11, RNA in situ); (embryonic stage 12, RNA in situ)
- CG5645: (embryonic stage 11, RNA in situ); (embryonic stage 12, RNA in situ)
- UQCR-6.4: (embryonic stage 12, RNA in situ); (embryonic stage 11, RNA in situ)
- pont: (embryonic stage 12, RNA in situ); (embryonic stage 11, RNA in situ)
- pod1: (embryonic stage 11, RNA in situ); (embryonic stage 12, RNA in situ)
- MED6: (embryonic stage 12, RNA in situ); (embryonic stage 11, RNA in situ)
- Mms19 (Mms19): (embryonic stage 12, RNA in situ); (embryonic stage 11, RNA in situ)
- Alg2: (embryonic stage 11, RNA in situ); (embryonic stage 12, RNA in situ)
- Opbp: (embryonic stage 12, RNA in situ); (embryonic stage 11, RNA in situ)
- ND-B17: (embryonic stage 12, RNA in situ); (embryonic stage 11, RNA in situ)
- Atu (Another transcription unit): (embryonic stage 12, RNA in situ); (embryonic stage 11, RNA in situ)
- Sdc: (embryonic stage 12, RNA in situ); (embryonic stage 11, RNA in situ)
- Bap55 (Brahma associated protein 55kD): (embryonic stage 12, RNA in situ); (embryonic stage 11, RNA in situ)
- E2f1: (embryonic stage 12, RNA in situ); (embryonic stage 11, RNA in situ)
- CG4627: (embryonic stage 11, RNA in situ); (embryonic stage 12, RNA in situ)
- CG4679: (embryonic stage 11, RNA in situ); (embryonic stage 12, RNA in situ)
- msk: (embryonic stage 11, RNA in situ); (embryonic stage 12, RNA in situ)
- Vav: (embryonic stage 11, RNA in situ); (embryonic stage 12, RNA in situ)
- mRpL37: (embryonic stage 11, RNA in situ); (embryonic stage 12, RNA in situ)
- CG4080: (embryonic stage 12, RNA in situ); (embryonic stage 11, RNA in situ)
- p115: (embryonic stage 12, RNA in situ); (embryonic stage 11, RNA in situ)
- CG5114: (embryonic stage 11, RNA in situ); (embryonic stage 12, RNA in situ)
- Rga: (embryonic stage 12, RNA in situ); (embryonic stage 11, RNA in situ)
- mRpL45: (embryonic stage 12, RNA in situ); (embryonic stage 11, RNA in situ)
- CG8635 (uncharacterized protein): (embryonic stage 11, RNA in situ); (embryonic stage 12, RNA in situ)
- Elp2: (embryonic stage 11, RNA in situ); (embryonic stage 12, RNA in situ)
- milt: (embryonic stage 11, RNA in situ); (embryonic stage 12, RNA in situ)
- Syx1A: (embryonic stage, RNA in situ) PMID:7834751; (embryonic stage 9, RNA in situ) PMID:8978057
- CG8461: (embryonic stage 11, RNA in situ); (embryonic stage 12, RNA in situ)
- Trmt6: (embryonic stage 11, RNA in situ); (embryonic stage 12, RNA in situ)
- phr6-4: (embryonic stage 11, RNA in situ); (embryonic stage 12, RNA in situ)
- mod(mdg4): (embryonic stage 11, RNA in situ); (embryonic stage 12, RNA in situ)
- Srp68: (embryonic stage 11, RNA in situ); (embryonic stage 12, RNA in situ)
- Rrp5: (embryonic stage 11, RNA in situ); (embryonic stage 12, RNA in situ)
- Hacd2: (embryonic stage 12, RNA in situ); (embryonic stage 11, RNA in situ)
- ush (u-shaped): (embryonic stage 8, RNA in situ) PMID:10861002
- betaTub85D: (embryonic stage 11, RNA in situ); (embryonic stage 12, RNA in situ)
- Eip63E: (embryonic stage 12, RNA in situ); (embryonic stage 11, RNA in situ); 1 more
- CG14270: (embryonic stage 12, RNA in situ); (embryonic stage 11, RNA in situ)
- sax: (embryonic stage 11, RNA in situ); (embryonic stage 12, RNA in situ)
- Kyat: (embryonic stage 11, RNA in situ); (embryonic stage 12, RNA in situ)
- Nup107: (embryonic stage 11, RNA in situ); (embryonic stage 12, RNA in situ)
- Mob4: (embryonic stage 12, RNA in situ); (embryonic stage 11, RNA in situ)
- Sms: (embryonic stage 11, RNA in situ); (embryonic stage 12, RNA in situ)
- CG14721: (embryonic stage 12, RNA in situ); (embryonic stage 11, RNA in situ)
- CG31643: (embryonic stage 12, RNA in situ); (embryonic stage 11, RNA in situ)
- Gabat (gamma-aminobutyric acid transaminase): (embryonic stage 12, RNA in situ); (embryonic stage 11, RNA in situ)
- VhaAC45: (embryonic stage 12, RNA in situ); (embryonic stage 11, RNA in situ)
- cpb: (embryonic stage 11, RNA in situ); (embryonic stage 12, RNA in situ)
- CG14543 (uncharacterized protein): (embryonic stage 12, RNA in situ); (embryonic stage 11, RNA in situ)
- Gart: (embryonic stage 12, RNA in situ); (embryonic stage 11, RNA in situ)
- Vha36-1: (embryonic stage 11, RNA in situ); (embryonic stage 12, RNA in situ)
- p38b: (embryonic stage 12, RNA in situ); (embryonic stage 11, RNA in situ)
- DNaseII: (embryonic stage 11, RNA in situ); (embryonic stage 12, RNA in situ)
- pit: (embryonic stage 16, RNA in situ) PMID:9716523; (embryonic stage 13, RNA in situ) PMID:9716523; 8 more
- SpdS: (embryonic stage 11, RNA in situ); (embryonic stage 12, RNA in situ)
- ND-30: (embryonic stage 12, RNA in situ); (embryonic stage 11, RNA in situ)
- Sgt1: (embryonic stage 11, RNA in situ); (embryonic stage 12, RNA in situ)
- REG: (embryonic stage 11, RNA in situ); (embryonic stage 12, RNA in situ)
- PGS1: (embryonic stage 12, RNA in situ); (embryonic stage 11, RNA in situ)
- wdn: (embryonic stage 11, RNA in situ); (embryonic stage 12, RNA in situ)
- CG12391: (embryonic stage 11, RNA in situ); (embryonic stage 12, RNA in situ)
- Pdp1: (embryonic stage 10, immunohistochemistry) PMID:10926776; (embryonic stage 12, RNA in situ); 5 more
- Ccdc58 (Coiled-coil domain-containing 58): (embryonic stage 12, RNA in situ); (embryonic stage 11, RNA in situ)
- GstE12: (embryonic stage 11, RNA in situ); (embryonic stage 12, RNA in situ)
- Sirt2 (Sirtuin 2): (embryonic stage 11, RNA in situ); (embryonic stage 12, RNA in situ)
- CG12128: (embryonic stage 11, RNA in situ); (embryonic stage 12, RNA in situ)
- CG33099: (embryonic stage 11, RNA in situ); (embryonic stage 12, RNA in situ)
- CG1582: (embryonic stage 12, RNA in situ); (embryonic stage 11, RNA in situ)
- CCT2: (embryonic stage 11, RNA in situ); (embryonic stage 12, RNA in situ)
- CG15814: (embryonic stage 12, RNA in situ); (embryonic stage 11, RNA in situ)
- puml: (embryonic stage 12, RNA in situ); (embryonic stage 11, RNA in situ)
- Pgant1: (embryonic stage 11, RNA in situ) PMID:16251381; (embryonic stage 9, RNA in situ) PMID:16251381; 1 more
- ND-51: (embryonic stage 12, RNA in situ); (embryonic stage 11, RNA in situ)
- stich1: (embryonic stage 8, RNA in situ) PMID:11102367
- Rrp45: (embryonic stage 11, RNA in situ); (embryonic stage 12, RNA in situ)
- stumps: (embryonic stage, RNA in situ) PMID:9809073
- Fdh: (embryonic stage 12, RNA in situ); (embryonic stage 11, RNA in situ)
- Lpin: (embryonic stage 11, RNA in situ); (embryonic stage 12, RNA in situ)
- Arf6 (ADP ribosylation factor 6): (embryonic stage 11, RNA in situ); (embryonic stage 12, RNA in situ)
- Glos: (embryonic stage 11, RNA in situ); (embryonic stage 12, RNA in situ)
- CG31810 (uncharacterized protein): (embryonic stage 12, RNA in situ); (embryonic stage 11, RNA in situ)
- Deaf1: (embryonic stage 11, RNA in situ); (embryonic stage 12, RNA in situ)
- Gfat2: (embryonic stage 12, RNA in situ); (embryonic stage 11, RNA in situ)
- mAcon1: (embryonic stage 12, RNA in situ); (embryonic stage 11, RNA in situ)
- Mad1: (embryonic stage 11, RNA in situ); (embryonic stage 12, RNA in situ)
- ClpX: (embryonic stage 11, RNA in situ); (embryonic stage 12, RNA in situ)
- ND-75: (embryonic stage 11, RNA in situ); (embryonic stage 12, RNA in situ)
- Glut4EF: (embryonic stage 12, RNA in situ); (embryonic stage 11, RNA in situ)
- ath: (embryonic stage 11, RNA in situ); (embryonic stage 12, RNA in situ)
- ClpP: (embryonic stage 11, RNA in situ); (embryonic stage 12, RNA in situ)
- ND-B22: (embryonic stage 11, RNA in situ); (embryonic stage 12, RNA in situ)
- CG8414: (embryonic stage 12, RNA in situ); (embryonic stage 11, RNA in situ)
- Zasp52: (embryonic stage 11, RNA in situ); (embryonic stage 12, RNA in situ)
- CG32486: (embryonic stage 12, RNA in situ); (embryonic stage 11, RNA in situ)
- CG17776: (embryonic stage 11, RNA in situ); (embryonic stage 12, RNA in situ)
- CG8149: (embryonic stage 11, RNA in situ); (embryonic stage 12, RNA in situ)
- Brd7-9: (embryonic stage 12, RNA in situ); (embryonic stage 11, RNA in situ)
- eIF4E1: (embryonic stage 12, RNA in situ); (embryonic stage, RNA in situ) PMID:9065696; 1 more
- l(2)34Fd: (embryonic stage 11, RNA in situ); (embryonic stage 12, RNA in situ)
- RpLP0-like: (embryonic stage 12, RNA in situ); (embryonic stage 11, RNA in situ)
- CG31809: (embryonic stage 11, RNA in situ); (embryonic stage 12, RNA in situ)
- Ibf2: (embryonic stage 12, RNA in situ); (embryonic stage 11, RNA in situ)
- sna: (embryonic stage 6, immunohistochemistry) PMID:1879366
- wmd: (embryonic stage 11, RNA in situ); (embryonic stage 12, RNA in situ)
- CG14881 (uncharacterized protein): (embryonic stage 12, RNA in situ); (embryonic stage 11, RNA in situ)
- Hmu: (embryonic stage 11, RNA in situ); (embryonic stage 12, RNA in situ)
- ine: (embryonic stage 11, RNA in situ); (embryonic stage 12, RNA in situ)
- tko: (embryonic stage 11, RNA in situ); (embryonic stage 12, RNA in situ)
- beat-IIIc: (embryonic stage 12, RNA in situ); (embryonic stage 11, RNA in situ)
- Fdx2: (embryonic stage 12, RNA in situ); (embryonic stage 11, RNA in situ)
- Mitofilin: (embryonic stage 12, RNA in situ); (embryonic stage 11, RNA in situ)
- pug: (embryonic stage 11, RNA in situ); (embryonic stage 12, RNA in situ)
- ImpE2: (embryonic stage 11, RNA in situ); (embryonic stage 12, RNA in situ)
- nmd: (embryonic stage 11, RNA in situ); (embryonic stage 12, RNA in situ)
- SPARC (Secreted protein, acidic, cysteine-rich): (embryonic stage 11, RNA in situ) PMID:18445681; (embryonic stage 7, immunohistochemistry) PMID:18445681; 2 more
- CG17752: (embryonic stage 11, RNA in situ); (embryonic stage 12, RNA in situ)
- CG15628: (embryonic stage 11, RNA in situ); (embryonic stage 12, RNA in situ)
- BtbVII (BTB-protein-VII): (embryonic stage 12, RNA in situ); (embryonic stage 11, RNA in situ)
- CG7071: (embryonic stage 12, RNA in situ); (embryonic stage 11, RNA in situ)
- peb: (embryonic stage 14, immunohistochemistry) PMID:9187140; (embryonic stage 8, immunohistochemistry) PMID:9187140; 15 more
- mav (maverick): (embryonic stage 11, RNA in situ) PMID:10906462
- CG32500: (embryonic stage 12, RNA in situ); (embryonic stage 11, RNA in situ)
- RnrS: (embryonic stage 11, RNA in situ); (embryonic stage 13, RNA in situ) PMID:10228158; 1 more
- ApepP: (embryonic stage 12, RNA in situ); (embryonic stage 11, RNA in situ)
- eIF6: (embryonic stage 11, RNA in situ); (embryonic stage 12, RNA in situ)
- Kaz-m1: (embryonic stage 12, RNA in situ); (embryonic stage 11, RNA in situ)
- Tailor: (embryonic stage 12, RNA in situ); (embryonic stage 11, RNA in situ)
- Cyt-c1: (embryonic stage 12, RNA in situ); (embryonic stage 11, RNA in situ)
- CG15717: (embryonic stage 12, RNA in situ); (embryonic stage 11, RNA in situ)
- CG17712: (embryonic stage 12, RNA in situ); (embryonic stage 11, RNA in situ)
- AIMP1: (embryonic stage 12, RNA in situ); (embryonic stage 11, RNA in situ)
- Polr2H: (embryonic stage 12, RNA in situ); (embryonic stage 11, RNA in situ)
- su(Hw): (embryonic stage 12, RNA in situ); (embryonic stage 11, RNA in situ)
- frj: (embryonic stage 12, RNA in situ); (embryonic stage 11, RNA in situ)
- NaPi-T: (embryonic stage 11, RNA in situ); (embryonic stage 12, RNA in situ)
- EloB: (embryonic stage 12, RNA in situ); (embryonic stage 11, RNA in situ)
- CG9588: (embryonic stage 12, RNA in situ); (embryonic stage 11, RNA in situ)
- CASK: (embryonic stage 10, immunohistochemistry) PMID:11409895; (embryonic stage 9, RNA in situ) PMID:8617233; 12 more
- CG8036 (uncharacterized protein): (embryonic stage 11, RNA in situ); (embryonic stage 12, RNA in situ)
- Ttd14: (embryonic stage 11, RNA in situ); (embryonic stage 12, RNA in situ)
- Ctps: (embryonic stage 11, RNA in situ); (embryonic stage 12, RNA in situ)
- CG10631 (uncharacterized protein): (embryonic stage 11, RNA in situ); (embryonic stage 12, RNA in situ)
- CG5504: (embryonic stage 12, RNA in situ); (embryonic stage 11, RNA in situ)
- PCNA: (embryonic stage 12, RNA in situ); (embryonic stage 11, RNA in situ)
- PolD1: (embryonic stage 12, RNA in situ); (embryonic stage 11, RNA in situ)
- mura: (embryonic stage 12, RNA in situ); (embryonic stage 11, RNA in situ)
- mEFG1: (embryonic stage 12, RNA in situ); (embryonic stage 11, RNA in situ)
- CG11771: (embryonic stage 11, RNA in situ); (embryonic stage 12, RNA in situ)
- Syx17: (embryonic stage 11, RNA in situ); (embryonic stage 12, RNA in situ)
- comm2: (embryonic stage 11, RNA in situ); (embryonic stage 12, RNA in situ)
- l(1)G0004: (embryonic stage 11, RNA in situ); (embryonic stage 12, RNA in situ)
- ATPsynF: (embryonic stage 11, RNA in situ); (embryonic stage 12, RNA in situ)
- DCTN2-p50: (embryonic stage 11, RNA in situ); (embryonic stage 12, RNA in situ)
- Rnp4F: (embryonic stage 12, RNA in situ); (embryonic stage 11, RNA in situ)
- TBC1d7: (embryonic stage 12, RNA in situ); (embryonic stage 11, RNA in situ)
- alpha4GT1: (embryonic stage 11, RNA in situ) PMID:19252929
- Pfdn1: (embryonic stage 11, RNA in situ); (embryonic stage 12, RNA in situ)
- U3-55K: (embryonic stage 12, RNA in situ); (embryonic stage 11, RNA in situ)
- AP-1sigma: (embryonic stage 11, RNA in situ); (embryonic stage 12, RNA in situ)
- sls: (embryonic stage 11, RNA in situ) PMID:10669599
- CG12107: (embryonic stage 12, RNA in situ); (embryonic stage 11, RNA in situ)
- Vps35: (embryonic stage 11, RNA in situ); (embryonic stage 12, RNA in situ)
- Brf: (embryonic stage 11, RNA in situ); (embryonic stage 12, RNA in situ)
- Shrm (Shroom): (embryonic stage 11, RNA in situ); (embryonic stage 12, RNA in situ)
- eIF3b: (embryonic stage 12, RNA in situ); (embryonic stage 11, RNA in situ)
- Mcm5 (Minichromosome maintenance 5): (embryonic stage 11, RNA in situ); (embryonic stage 12, RNA in situ)
- CG3847: (embryonic stage 11, RNA in situ); (embryonic stage 12, RNA in situ)
- CG3587: (embryonic stage 11, RNA in situ); (embryonic stage 12, RNA in situ)
- Cog6: (embryonic stage 12, RNA in situ); (embryonic stage 11, RNA in situ)
- mago: (embryonic stage 11, RNA in situ); (embryonic stage 12, RNA in situ)
- Sf3b6: (embryonic stage 12, RNA in situ); (embryonic stage 11, RNA in situ)
- Naa20A: (embryonic stage 12, RNA in situ); (embryonic stage 11, RNA in situ)
- Sec13 (Secretory 13): (embryonic stage 12, RNA in situ); (embryonic stage 11, RNA in situ)
- zld: (embryonic stage 12, RNA in situ); (embryonic stage 11, RNA in situ)
- CG13005: (embryonic stage 12, RNA in situ); (embryonic stage 11, RNA in situ)
- CG4042: (embryonic stage 12, RNA in situ); (embryonic stage 11, RNA in situ)
- foxo: (embryonic stage 11, RNA in situ); (embryonic stage 12, RNA in situ)
- l(2)09851: (embryonic stage 12, RNA in situ); (embryonic stage 11, RNA in situ)
- Sox14 (Sox box protein 14): (embryonic stage 12, RNA in situ); (embryonic stage 11, RNA in situ)
- CG8289: (embryonic stage 11, RNA in situ); (embryonic stage 12, RNA in situ)
- GluRIIC (Glutamate receptor IIC): (embryonic stage 12, RNA in situ); (embryonic stage 11, RNA in situ)
- sbb: (embryonic stage 11, RNA in situ); (embryonic stage 12, RNA in situ)
- CG32344 (uncharacterized protein): (embryonic stage 11, RNA in situ); (embryonic stage 12, RNA in situ)
- CG5989: (embryonic stage 12, RNA in situ); (embryonic stage 11, RNA in situ)
- pths: (embryonic stage 12, RNA in situ); (embryonic stage 11, RNA in situ)
- Mccc2: (embryonic stage 11, RNA in situ); (embryonic stage 12, RNA in situ)
- ATPsynC: (embryonic stage 11, RNA in situ); (embryonic stage 12, RNA in situ)
- whd: (embryonic stage 12, RNA in situ); (embryonic stage 11, RNA in situ)
- rngo: (embryonic stage 11, RNA in situ); (embryonic stage 12, RNA in situ)
- Rpn8: (embryonic stage 11, RNA in situ); (embryonic stage 12, RNA in situ)
- Tre1: (embryonic stage 11, RNA in situ); (embryonic stage 12, RNA in situ)
- NHP2: (embryonic stage 12, RNA in situ); (embryonic stage 11, RNA in situ)
- Arc42: (embryonic stage 12, RNA in situ); (embryonic stage 11, RNA in situ)
- GEFmeso: (embryonic stage 11, RNA in situ); (embryonic stage 12, RNA in situ)
- Dph5: (embryonic stage 11, RNA in situ); (embryonic stage 12, RNA in situ)
- mRpL22: (embryonic stage 11, RNA in situ); (embryonic stage 12, RNA in situ)
- Cpr47Ee (Cuticular protein 47Ee): (embryonic stage 12, RNA in situ); (embryonic stage 11, RNA in situ)
- Rift: (embryonic stage 12, RNA in situ); (embryonic stage 11, RNA in situ)
- CG13220: (embryonic stage 11, RNA in situ); (embryonic stage 12, RNA in situ)
- Kaz (Katazuke): (embryonic stage 12, RNA in situ); (embryonic stage 11, RNA in situ)
- Hsp60A: (embryonic stage 12, RNA in situ); (embryonic stage 11, RNA in situ)
- fzr (fizzy-related): (embryonic stage 11, RNA in situ) PMID:9288747
- CG6830: (embryonic stage 11, RNA in situ); (embryonic stage 12, RNA in situ)
- CG11247: (embryonic stage 12, RNA in situ); (embryonic stage 11, RNA in situ)
- TH1: (embryonic stage 11, RNA in situ); (embryonic stage 12, RNA in situ)
- CG7800: (embryonic stage 12, RNA in situ); (embryonic stage 11, RNA in situ)
- scramb2: (embryonic stage 11, RNA in situ); (embryonic stage 7, RNA in situ) PMID:15304339; 3 more
- SF2: (embryonic stage 12, RNA in situ); (embryonic stage 11, RNA in situ)
- Mkk4: (embryonic stage 12, RNA in situ); (embryonic stage 11, RNA in situ)
- e(y)3: (embryonic stage 11, RNA in situ); (embryonic stage 12, RNA in situ)
- CG34132 (uncharacterized protein): (embryonic stage 12, RNA in situ); (embryonic stage 11, RNA in situ)
- CG4194: (embryonic stage 11, RNA in situ); (embryonic stage 12, RNA in situ)
- CG4972 (uncharacterized protein): (embryonic stage 11, RNA in situ); (embryonic stage 12, RNA in situ)
- Dp: (embryonic stage 12, RNA in situ); (embryonic stage 11, RNA in situ)
- CCT8: (embryonic stage 11, RNA in situ); (embryonic stage 12, RNA in situ)
- Aatf: (embryonic stage 12, RNA in situ); (embryonic stage 11, RNA in situ)
- Gmd: (embryonic stage 12, RNA in situ); (embryonic stage 11, RNA in situ)
- CG10565: (embryonic stage 12, RNA in situ); (embryonic stage 11, RNA in situ)
- Glys: (embryonic stage 12, RNA in situ); (embryonic stage 11, RNA in situ)
- tral: (embryonic stage 12, RNA in situ); (embryonic stage 11, RNA in situ)
- CG12091: (embryonic stage 12, RNA in situ); (embryonic stage 11, RNA in situ)
- CG15098 (uncharacterized protein): (embryonic stage 11, RNA in situ); (embryonic stage 12, RNA in situ)
- ND-18: (embryonic stage 12, RNA in situ); (embryonic stage 11, RNA in situ)
- CG8788: (embryonic stage 11, RNA in situ); (embryonic stage 12, RNA in situ)
- red: (embryonic stage 11, RNA in situ); (embryonic stage 12, RNA in situ)
- CG32026: (embryonic stage 11, RNA in situ); (embryonic stage 12, RNA in situ)
- Polr1E: (embryonic stage 11, RNA in situ); (embryonic stage 12, RNA in situ)
- E(spl)m8-HLH: (embryonic stage 11, RNA in situ); (embryonic stage 12, RNA in situ)
- CG4951: (embryonic stage 11, RNA in situ); (embryonic stage 12, RNA in situ)
- Pef: (embryonic stage 12, RNA in situ); (embryonic stage 11, RNA in situ)
- Uqcc1: (embryonic stage 12, RNA in situ); (embryonic stage 11, RNA in situ)
- CG9705: (embryonic stage 12, RNA in situ); (embryonic stage 11, RNA in situ)
- Cdk1: (embryonic stage 11, RNA in situ); (embryonic stage 12, RNA in situ)
- CG33502: (embryonic stage 11, RNA in situ); (embryonic stage 12, RNA in situ)

Identifier: FBbt:00000444
Parent terms: is a embryonic/larval midgut primordium; is a anterior endoderm derivative; part of extended germ band embryo
